GO term: amine metabolic process
Species: Gallus gallus
Database: Gene Ontology annotations
Description: The chemical reactions and pathways involving any organic compound that is weakly basic in character and contains an amino or a substituted amino group. Amines are called primary, secondary, or tertiary according to whether one, two, or three carbon atoms are attached to the nitrogen atom.
Identifier: GO:0009308
Synonyms: amine metabolism; cellular amine metabolic process
Parent terms: is a metabolic process
Child terms with annotated genes: biogenic amine metabolic process (25); ethanolamine metabolic process (2); amine biosynthetic process (17); amine catabolic process (10)
Aspect: biological process
Evidence codes: IBA biological aspect of ancestor; IEA electronic annotation

Genes annotated directly (4):
- AOC1 (amine oxidase, copper containing 1): involved in, IEA
- AOC3 (amine oxidase, copper containing 3): involved in, IEA; IBA
- MAOA (monoamine oxidase A): involved in, IEA
- MAOB (monoamine oxidase B): involved in, IEA

Further genes annotated to more specific terms (25):
SMS, SAT1, GATA3, THL, LRTOMT, PAOX, AMD1, ALDH2, HDC, ODC, SLC1A1, GCH1, TGFB2, DMGDH, AZIN2, DDC, COMT, ALPL, AZIN1, TH, SMOX, DBH, A0A8V0YYW8, SRM, GDE1
